Organism: Homo sapiens
Source: Enrichr library SubCell BarCode
Set type: proteins located in a subcellular compartment
Resource: http://www.subcellbarcode.org/

Genes (161):
AACS, AARS1, ABRACL, ACYP1, ALDH1A3, ALDOA, ALDOC, AMPD3, ARHGDIA, ARHGDIB, ARPC5, ARPIN, ATG4B, ATIC, BORA, C14orf119, CAP1, CAPG, CASP10, CASP8, CAST, CCDC32, CCDC43, CDC25C, CDC37L1,
CDK14, CDV3, CFAP36, CFL1, CHML, CHMP4A, CLIP1, CMPK1, COPRS, COTL1, CRTC1, CSTA, CTTN, CYREN, CZIB, DAPK2, DBNL, DENR, DHFR, DHRS11, DLGAP5, DNAJC24, DPH3, DRC8, EID1,
EIF5A2, ELAC1, ELOC, ENO3, ENSA, ERICH2, FAM107B, FBXW2, FNTA, FSD1L, GART, GBP1, GCLC, GDA, GDI1, GGCT, GGPS1, GLOD4, GMFG, GNB1L, GOT1, GPX4, HDAC6, HPRT1, HS1BP3,
HSPB1, HSPB8, ICA1L, IDH1, IL18, IMPACT, ISYNA1, KLC1, LDHA, LMCD1, LZIC, LZTFL1, ME1, METTL26, MPI, MTF1, MTPN, MVK, NAPRT, NAT9, NINL, NME1, NQO1, NRDC, NUDCD2,
NUDT15, NUDT3, ODC1, OLA1, OPTN, PANK3, PAWR, PDE6D, PEA15, PFDN4, PIR, PKIG, PKM, PLS3, PMM1, PPA1, PPAT, PPME1, PPP1R14C, PREP, PYCARD, RABGGTA, RABGGTB, RANBP1, RAP1GDS1,
RBKS, RGS3, RRM1, RWDD1, S100A2, SARS1, SCRN1, SFN, SHTN1, SLFN14, SOD1, SPA17, SSH3, ST13, STMN1, STMN2, TACC3, TAGLN2, TARS1, TES, TGDS, TGM2, THUMPD3, TIGAR, TMA7,
TMED8, TPMT, TRDMT1, TTPAL, TUBB, UAP1, USP4, WARS1, YWHAQ, YWHAZ, ZBTB46

Set: A431 Cytosol C4 30609389
